Transcription factor: LHX6 (LIM homeobox 6)
Species: Homo sapiens
Database: ChEA3 tissue library, innate immunity
Content: genes co-expressed with the factor in samples of this tissue

Co-expressed genes (300):
CTC-329H14.1, OR1N2, RARRES2P10, RP11-169K19.1, LL22NC03-84E4.13, AC006499.3, COX5BP8, MS4A8, RP5-827A12.2, RP11-810H18.1, ZNF652P1, YWHAEP3, KRT18P40, AC125238.3, AF121897.4, CHAT, AC007327.6, RP11-98H4.4, RP11-928F19.3, RP11-613H2.1, CTD-2272D18.2, AC018442.1, TAS2R40, UBE2V2P2, BNIP3P10,
CARD18, OR11J5P, RP11-120I21.3, RP11-556O9.4, C11orf16, RP11-32P22.1, RP11-627K11.3, RANP8, RP11-90P5.1, RP11-294C11.10, ERVV-2, RP11-813P10.1, DNAJC19P4, HSPE1P11, TRBV8-2, STX8P1, RPS21P1, RP11-471L13.3, KCNJ18, RPL12P11, ERICH5, GTF2IP23, PPP1R12BP1, ART2P, RP11-57C19.6,
PPY, CT476828.11, CT476828.22, LAMTOR5P1, RP11-819M15.1, XXBAC-B562F10.11, CENPVL1, RP11-141O19.1, PTTG2, MTCYBP3, TRGJP1, TAS2R31, SRP68P2, CTD-2345M20.2, RP1-228P16.7, RP11-324J13.3, CYCSP42, KRT8P44, BTF3P13, PDZK1P1, KRT8P26, CTD-2244C20.1, XCR1, RPL13P4, CTB-31N19.2,
GS1-257G1.1, ZNF676, NHLRC1, GCSAM, RP1-149A16.16, RP13-638C3.6, MAP2K1P1, GUCA1B, CUBNP3, HMGN2P11, ZSCAN9, RAD51AP1P1, FDPSP7, RP11-466C23.5, NUTM2HP, FBXO27, RP11-798K23.5, MTND4LP1, CLEC1A, RPL23AP46, DUX4L27, SNX19P2, SERINC4, RPL5P17, RP11-454L9.2,
UBE2V1P1, PSMD8P1, DOCK9, GPER1, RP11-325L12.3, OR8B2, RP11-332L8.1, CFAP20DC, RP11-79L9.2, DPY19L2P1, HYDIN2, GAPDHP39, THEMIS3P, OR6K1P, SPMAP2, PFN1P4, RBP5, RGPD3, ACTG1P14, GLYATL2, OR10AE1P, TRGV4, TRGV9, RIMKLBP2, SMC1B,
CTD-2021A8.2, RP5-867C24.1, RP11-429P3.2, LRIT3, TENT5B, NUTM2G, ZNF611, RP11-426L16.10, CLEC18A, RP11-368M16.3, TPM3P6, SLC25A14, TMEM92, RP11-329A14.1, NBPF3, SIM1, RP11-472I20.5, ITGA2B, ZNF763, SLC66A1LP, ASCL4, CNTN6, ZFP82, EIF4BP2, HNRNPA1P41,
NAGS, ENO4, CELP, CTD-2021A8.3, ZNF14, BOLL, GAGE1, RP11-335G20.7, CCDC74A, MTHFD2P7, SMG1P6, RPL21P28, RPS21P4, FDXACB1, MRPL37P1, OCLN, MKS1, ITGB6, ENPP1, PTPRVP, TRIM15, GABRB1, DDX50P2, WRAP73, RP11-678D18.1,
ASB16, RP11-366M4.15, CTD-2063L20.1, ZNF701, RP11-183G22.1, CDH12P2, MTUS2, AC005752.10, ASTE1, CLEC9A, SLC25A1P5, HLA-DOB, ZSCAN10, AC004158.1, FOXD4L5, ZNF750, FAM216B, MTX2, ALMS1P1, MPP3, FRMPD2, RP11-458D21.5, RUBCNL, RP11-1023L17.2, SSX5,
ETNPPL, FOXRED2, ZNF641, CLEC4M, CETP, FAM86C2P, SPDYE8, LGI4, RP11-995C19.2, ACTG1P24, MGAM2, CDH17, MPPE1, HOXB3, TREX2, HNRNPA1P38, RP11-812I20.2, AC010886.2, JAG2, CTC-359D24.3, DNASE1L3, MAGEB10, RP11-157L3.11, C7, ARMC7,
FAAHP1, DCAF13P3, RSU1P2, RP11-729L2.2, FRG2FP, CEL, CNN2P4, RP11-574M7.1, ARFGAP2, HMBS, RP11-3L10.3, FAM197Y7, ARMC8, NALCN, TMEM239, B3GNT9, TTC21B, EEF1B2P6, TAF7L, ZNF252P, NIT1, CNR2, RWDD2A, AC068533.7, TRGV3,
APBA3, RP11-798G7.4, USP9YP3, UBA52P6, CYYR1, RPL23AP43, NEIL1, SUOX, RPL23AP55, RINL, CLPS, AC007163.1, DNAI1, CTB-133G6.1, PAQR8, ZNF34, MYO7B, ADGRG7, CLEC18C, H3P16, TRIM31, FSCN2, CPLX4, GRAMD2A, ESAM,
ALAD, RP11-289K10.1, TGDS, RP11-407P18.1, PAH, RP11-85G20.2, POM121L7P, NAXD, SDHA, ZNF790, CCDC74B, EGFEM1P, PHB1P19, ZG16, VPS51, DDX6P2, SETP11, GSTM4, AC097523.1, MTND6P18, CYP2E1, VSIG1, FSD2, FITM2, ZNF555
